Organism: Homo sapiens
Source: Enrichr library Rare Diseases AutoRIF Gene Lists
Set type: genes associated with a disease
Resource: https://amp.pharm.mssm.edu/geneshot/

Genes (44):
MAK CDKN2A C3 CD83 MKI67 BOLL HLA-DRB1 REN TNF BAD HLA-DQB1 FAS TLR2 CD1A PTS PTGS2 RAN AKR1C3 CD4 TAP1 MAL TLR4 CASP3 CD2 KY
GP5 GP6 MARCO AGA CRP APP CDKN1A GALE EGF ITCH CDKN1B HLA-DQA1 APC KIT MARS1 ASTL MYC AIDA TLR9

Gene set: Laryngeal papillomatosis
